CMP kinase activity
Drosophila melanogaster, Gene Ontology annotations

Catalysis of the reaction: ATP + CMP = ADP + CDP.

Identifier: GO:0036430
Parent terms: is a nucleoside monophosphate kinase activity
Aspect: molecular function
Evidence codes: IDA direct assay; IEA electronic annotation

Genes annotated directly (1):
- Cmpk (Cytidine/uridine monophosphate kinase 1): enables, IDA PMID:14592433; IEA
